Liver sinusoidal endothelial cell, Liver
Mus musculus, CellMarker 2.0

Papers: Transcriptional Dynamics of Hepatic Sinusoid-Associated Cells After Liver Injury. Hepatology (Baltimore, Md.) 2020 (PMID 32145072)
Tissue: Liver
Condition: normal

Marker genes (1):
- Ptprb (protein tyrosine phosphatase receptor type B): experiment (PMID 32145072)
